Organism: Dictyostelium discoideum
Source: Gene Ontology annotations
Aspect: biological process
Evidence codes: IBA biological aspect of ancestor; IEA electronic annotation; IMP mutant phenotype; ISS sequence or structural similarity

Genes annotated directly (2):
- DDB_G0289429 (hypothetical protein): involved in, IMP PMID:22090348
- DDB_G0267732 (hypothetical protein): involved in, IEA; IBA

Genes annotated directly: involved in, IEA (15):
- asf1 (anti-silencing protein 1)
- cut5 (BRCT domain-containing protein)
- DDB_G0268024 (histone deacetylase family protein)
- DDB_G0272054 (DUF1325 family protein)
- DDB_G0274269 (hypothetical protein)
- DDB_G0275159 (hypothetical protein)
- DDB_G0277941 (WD40 repeat-containing protein)
- DDB_G0282409 (BRD group protein)
- DDB_G0283075 (NuA4 histone H4 acetyltransferase complex subunit)
- DDB_G0283749 (hypothetical protein)
- DDB_G0286539 (hypothetical protein)
- DDB_G0289547 (RNA recognition motif-containing protein RRM)
- hira (TUP1-like enhancer of split)
- ino80 (CHR group protein)
- rad17 (hypothetical protein)

Genes annotated directly: acts upstream of or within, ISS (8):
- gcn5 (GCN5-related N-acetyltransferase)
- nhp6 (HMG1/2 box-containing protein)
- taf5 (TFIID subunit)
- DDB_G0280079 (SWIRM domain-containing protein)
- taf12 (TFIID subunit)
- taf6 (TATA-binding protein-associated-factor)
- taf9 (TFIID subunit)
- spt6 (SH2 domain-containing protein)

Genes annotated directly: involved in, IBA (8):
DDB_G0282593, DDB_G0286523, DDB_G0287727, DDB_G0290893, DDB_G0293120, H2Bv1, H2Bv2, H2Bv3

Further genes annotated to more specific terms (179):
arpE DDB_G0285205 prmt1 DDB_G0284063 DDB_G0278761 spt4 bopA DDB_G0280845 spt16 DDB_G0273673 tra1 DDB_G0294629 DDB_G0278681 DDB_G0290977 mybW DDB_G0267812 DDB_G0274275 sir2C prmt2 set1 DDB_G0269402 fbl DDB_G0269800 DDB_G0293512 isw
DDB_G0288965 DDB_G0275591 rvb2 H3a rvb1 sir2A DDB_G0279755 DDB_G0279373 DDB_G0289421 sir2E DDB_G0268158 suvA DDB_G0279267 DDB_G0268572 DDB_G0273591 prmt5 DDB_G0273415 DDB_G0280705 DDB_G0286295 DDB_G0281521 DDB_G0284153 DDB_G0269826 DDB_G0293012 DDB_G0275189 rbbB
DDB_G0289303 DDB_G0279699 DDB_G0283499 DDB_G0271754 DDB_G0277033 DDB_G0276719 DDB_G0273549 H2AX DDB_G0271982 H1 ercc6 DDB_G0286807 DDB_G0283443 DDB_G0283099 DDB_G0291896 jcdG DDB_G0283973 DDB_G0275823 DDB_G0272194 sir2D DDB_G0273237 DDB_G0290183 DDB_G0293294 DDB_G0293050 DDB_G0271292
DDB_G0291285 DDB_G0273589 DDB_G0270170 H2AZ DDB_G0267638 H3c DDB_G0267828 DDB_G0272532 DDB_G0267804 DDB_G0293800 H2Av2 DDB_G0279347 DDB_G0272460 DDB_G0293118 DDB_G0267988 DDB_G0271384 DDB_G0279051 DDB_G0278945 DDB_G0268132 DDB_G0293612 DDB_G0277331 DDB_G0277369 arpD DDB_G0280195 DDB_G0284097
DDB_G0274483 DDB_G0284171 DDB_G0268386 DDB_G0286465 hcpB DDB_G0277495 DDB_G0292230 DDB_G0291854 DDB_G0283719 DDB_G0288341 DDB_G0290301 DDB_G0275739 DDB_G0280177 DDB_G0268252 DDB_G0280261 DDB_G0282411 DDB_G0279751 DDB_G0276237 DDB_G0288747 DDB_G0268280 DDB_G0283859 DDB_G0267556 H2Av1 DDB_G0267800 rbbD
med15 DDB_G0284961 DDB_G0277567 DDB_G0282155 hbx13 H4a DDB_G0270632 H3b DDB_G0278829 DDB_G0285047 DDB_G0294595 DDB_G0287857 DDB_G0275835 dotA taf1 DDB_G0275737 DDB_G0287815 DDB_G0288495 DDB_G0269000 DDB_G0278269 DDB_G0278749 DDB_G0271948 DDB_G0284311 DDB_G0270338 DDB_G0273253
DDB_G0288227 DDB_G0292454 DDB_G0292140 DDB_G0269374 DDB_G0279673 DDB_G0289019 DDB_G0288555 DDB_G0271052 DDB_G0288693 DDB_G0274165 dnmA H2Av3 wdr5 H4b DDB_G0277111 DDB_G0281289 nap1 DDB_G0282711 DDB_G0273393 hcpA DDB_G0268224 DDB_G0268350 DDB_G0283565 DDB_G0283545 DDB_G0291159
arpF hcpC DDB_G0275017 DDB_G0292960

GO term: chromatin organization
The assembly or remodeling of chromatin composed of DNA complexed with histones, other associated proteins, and sometimes RNA.
Identifier: GO:0006325
Synonyms: chromatin organisation; establishment of chromatin architecture; establishment or maintenance of chromatin architecture
Parent terms: is a cellular component organization
Child terms with annotated genes: nucleosome assembly (15); DNA replication-dependent chromatin assembly (7); chromatin remodeling (186); CENP-A containing chromatin assembly (3); heterochromatin organization (28); chromatin looping (2); nucleolar chromatin organization (3)
